microRNA set: CD209
Species: Homo sapiens
Database: miEAA, miRTarBase mature

microRNAs (50):
hsa-miR-1468-3p, hsa-miR-1252-3p, hsa-miR-6823-3p, hsa-miR-34b-3p, hsa-miR-2114-3p, hsa-miR-495-5p, hsa-miR-302b-5p, hsa-miR-548aw, hsa-miR-6808-5p, hsa-miR-4649-3p, hsa-miR-4316, hsa-miR-508-5p, hsa-miR-4636, hsa-miR-3975, hsa-miR-548aj-5p, hsa-miR-3614-5p, hsa-miR-3188, hsa-miR-6500-3p, hsa-miR-3662, hsa-miR-556-5p, hsa-miR-6501-3p, hsa-miR-4722-5p, hsa-miR-2467-5p, hsa-miR-1827, hsa-miR-3929,
hsa-miR-3670, hsa-miR-451b, hsa-miR-6884-5p, hsa-miR-4768-3p, hsa-miR-6720-5p, hsa-miR-4478, hsa-miR-596, hsa-miR-7160-5p, hsa-miR-548g-5p, hsa-miR-302d-5p, hsa-miR-548x-5p, hsa-miR-4696, hsa-miR-766-3p, hsa-miR-940, hsa-miR-4698, hsa-miR-548f-5p, hsa-miR-4252, hsa-miR-4793-3p, hsa-miR-7703, hsa-miR-6849-3p, hsa-miR-3667-5p, hsa-miR-665, hsa-miR-6893-5p, hsa-miR-6512-3p, hsa-miR-485-5p
